Organism: Homo sapiens
Source: KEA3, ARCHS4.coexp library
Content: genes co-expressed with the kinase across public RNA-seq samples

Co-expressed genes (299):
AAK1 ABI2 ACVRL1 ADAM22 ADAM23 ADCY1 ADGRB3 ADGRL3 AFAP1 AFF4 AGAP1 AK5 AKAP11 AKAP6 AKT3 ANK2 ANKRD50 ANTXR1 APC APP ARHGAP20 ARHGAP21 ARHGAP31 ARHGAP32 ARHGAP35
ARHGAP5 ARHGEF12 ARHGEF17 ARHGEF9 ARNT2 ATP2A2 ATP2B1 ATP2B2 ATP2B4 ATP2C1 ATP9A ATRNL1 BLTP1 BPNT2 CACNA1C CACNA2D1 CADM2 CALD1 CALM1 CAMSAP2 CAVIN1 CCDC85A CDC42BPB CDC50A CDH11
CDH5 CDK14 CHL1 CLASP1 CLASP2 CLIC4 CLSTN1 CLSTN2 CLTC CLVS2 CNTN1 COL12A1 COL4A2 COL5A1 CREG2 CRIM1 CSRNP3 CTIF CTNND1 CYBRD1 DAB2IP DCHS1 DCLK1 DDR2 DENND5B
DGKI DKK3 DLC1 DLG2 DNAJC6 DOCK1 DOCK9 DOK6 DST DYNC1H1 DYNC1LI2 EHD3 ENC1 EPAS1 EPB41L1 EXOC6B FAM168A FAT3 FAT4 FBN1 FBXL17 FBXL7 FERMT2 FMNL2 FN1
FRMPD4 FSTL1 FZD4 GABRA4 GASK1B GNAO1 GNG12 GRIN2A GRIN2B GRM5 GSK3B GUCY1A2 HECTD4 HEG1 HERC1 HHIP HIPK2 HSPA12A HSPG2 IDS IL6ST ITGA1 ITGAV ITGB1 JCAD
KALRN KCNA2 KCNMA1 KCNS2 KCTD12 KIAA1549L KIDINS220 KIF13A KIF1B KIF21A KIF5B LAMA2 LAMA4 LAMB1 LAMB2 LAMC1 LDB2 LDHAP5 LIFR LONRF2 LPP LRP1 LRP1B LTBP2 MACF1
MAP1A MAP2 MAP4 MBNL2 MON2 MPDZ MPRIP MRAS MRTFB MTCL2 MTURN MXRA5 MXRA7 MYCBP2 MYO5A MYO9A NAPB NBEA NCAM1 NCKAP1 NDFIP1 NF1 NFAT5 NFIX NMNAT2
NPTN NRCAM NRP1 NSG2 NTM NTN4 NTRK3 NUAK1 OPCML PAFAH1B1 PAK3 PALM2AKAP2 PANK3 PARVA PCLO PDE4DIP PDGFRB PHLDB1 PIK3C2A PJA2 PLCB1 PLXNA2 PLXNA4 PPFIA2 PPFIBP1
PPM1L PPP3CB PREPL PRKAG2 PRKAR1A PRRX1 PRUNE2 PSD3 PTGER3 PTPN21 PTPRB PTPRD PTPRG PTPRK PTPRM PURA PXDN QKI RAB3C RAB6B RALGAPA1 RAP2A RAPGEF2 RAPGEF4 RAPGEF5
RASA1 RBFOX1 RBFOX2 RBM24 RBMS2 RHOB ROCK2 RPS6KA2 RTN4 RUFY3 RYR2 SAMD4A SASH1 SCARB2 SCN2A SCN8A SCRN1 SECISBP2L SEL1L SEPTIN11 SEPTIN3 SERINC1 SETD7 SGCD SGIP1
SH3D19 SH3PXD2A SHC3 SIK2 SLC8A1 SMIM45 SNAP25 SNAP91 SORBS1 SORT1 SPAG9 SPARC SPIN1 SPIRE1 SPRED1 SPTAN1 SPTBN1 ST8SIA3 SV2B SYNE1 SYT11 TACC1 TANC1 TANC2 TAOK1
TCF4 TEAD1 TIMP2 TJP1 TLN2 TMOD2 TMTC1 TNS1 TRIM2 TRIO TRIP12 UBR3 VPS13D VWF WDFY3 WNK1 XKR4 YWHAG ZBTB4 ZDHHC21 ZFYVE9 ZMAT3 ZMYND11 ZNF704

Kinase: BMPR2 (bone morphogenetic protein receptor type 2)
